MP_IMPAIRED_NEUTROPHIL_RECRUITMENT
Mus musculus, MSigDB 2026.2.Mm, Mammalian Phenotype Ontology

reduced diffusion or accumulation of neutrophils in tissues or cells in response to a wide variety of substances released at the sites of inflammatory reactions

Exact source: MP:0008719

Members (49):
1700016L21Rik Adora3 Alox5 Alox5ap B4galt1 C3ar1 C5ar1 Cav1 Ccr1 Cd44 Cd47 Cd69 Cdh5 Chi3l1 Cmklr1 Ctsc Cxcr2 Elane Fcgr3 Flot1 Fut7 Gbp5 Gsn Icam1 Il13
Il17ra Il36g Il6 Itgb2 Kit Lgals3 Ly96 Mmp28 Pde4b Pde4d Pik3cg Pik3r5 Prex1 Ptn Rasgrp2 Rnase2a Rock1 Sele Sell Selp St3gal6 Ticam1 Traf3ip2 Trpm2
